Organism: Homo sapiens
Source: Enrichr library Jensen TISSUES
Set type: genes or proteins expressed in a tissue or cell type
Resource: http://tissues.jensenlab.org/

Genes (9):
HLA-DOB HIBCH TKFC L2HGDH GCDH ACADM NAT1 UGT8 MT-ND1

Set: Cerebral_organ
